regulation of regulated secretory pathway
Xenopus tropicalis, Gene Ontology annotations

Any process that modulates the frequency, rate or extent of regulated secretory pathway.

Identifier: GO:1903305
Parent terms: is a regulation of exocytosis
Regulates: regulates regulated exocytosis
Child terms with annotated genes: regulation of calcium ion-dependent exocytosis (26); regulation of leukocyte degranulation (1); negative regulation of regulated secretory pathway (4); positive regulation of regulated secretory pathway (7); regulation of synaptic vesicle exocytosis (15)
Aspect: biological process
Evidence codes: IEA electronic annotation

Genes annotated directly (1):
- stxbp1 (syntaxin binding protein 1): acts upstream of or within, IEA

Further genes annotated to more specific terms (36):
baiap3, cacna1c, cacna1f, cacna1s, cbarp, doc2a, doc2b, dtnbp1, ferry3, fmr1, LOC100496796, LOC100497338, rap1a, rap1b, rims1, rims2, rims3, rph3a, rph3al, sv2b, sv2c, syt1, syt10, syt11, syt12,
syt13, syt15, syt17, syt2, syt3, syt4, syt5, syt6, syt7, syt8, syt9
